Organism: Homo sapiens
Source: miEAA, miRPathDB GO Biological process mature

microRNAs (14):
hsa-miR-106a-5p, hsa-miR-1179, hsa-miR-1181, hsa-miR-125a-5p, hsa-miR-148a-3p, hsa-miR-153-3p, hsa-miR-187-3p, hsa-miR-200a-3p, hsa-miR-200c-3p, hsa-miR-21-5p, hsa-miR-223-3p, hsa-miR-29b-3p, hsa-miR-34b-5p, hsa-miR-9-5p

microRNA set: CD4-positive alpha-beta T cell activation
